# KF26777

Organism: Homo sapiens
Source: Probes & Drugs

Targets (4):
- ADORA2A (adenosine A2a receptor): antagonist; biochemical pActivity 6.33; cellular pActivity 6.33
- ADORA2B (adenosine A2b receptor): antagonist; biochemical pActivity 6.21
- ADORA3 (adenosine A3 receptor): antagonist; biochemical pActivity 9.7; cellular pActivity 8.14
- ADORA1 (adenosine A1 receptor): antagonist; biochemical pActivity 5.74; cellular pActivity 5.75
